# G protein-coupled dopamine receptor signaling pathway

Organism: Macaca mulatta
Source: Gene Ontology annotations
Aspect: biological process
Evidence codes: IBA biological aspect of ancestor; IEA electronic annotation

A G protein-coupled receptor signaling pathway initiated by a dopamine binding to its receptor on the surface of a target cell, and ending with the regulation of a downstream cellular process.

Genes annotated directly (5):
- GNB5 (G protein subunit beta 5): involved in, IBA; IEA
- RGS9 (regulator of G protein signaling 9): involved in, IBA
- GNAO1 (G protein subunit alpha o1): involved in, IBA
- DRD5 (dopamine receptor D5): involved in, IBA
- SLC1A1 (solute carrier family 1 member 1): involved in, IEA

Further genes annotated to more specific terms (13):
DRD4, GNAI1, DRD1, GNA14, FLNA, LOC694289, GNA11, GNAL, GNA15, ADCY6, PTGER1, DRD2, DRD3

Identifier: GO:0007212
Parent terms: is a G protein-coupled receptor signaling pathway; part of cellular response to dopamine
Child terms with annotated genes: adenylate cyclase-activating dopamine receptor signaling pathway (7); adenylate cyclase-inhibiting dopamine receptor signaling pathway (6); phospholipase C-activating dopamine receptor signaling pathway (6)
